Organism: Homo sapiens
Source: Human Phenotype Ontology gene annotations

Genes with this phenotype in their diseases (1):
- ARSL (arylsulfatase L): Brachytelephalangic chondrodysplasia punctata (ORPHA:79345, occasional)

Phenotype: Abnormal hyoid bone morphology
Any structural abnormality of the hyoid bone (hyoid), a small U-shaped (horseshoe-shaped) solitary bone, situated in the midline of the neck anteriorly at the base of the mandible and posteriorly at the fourth cervical vertebra.
Identifier: HP:3000052
Synonyms: Abnormality of hyoid bone
Parent terms: is a Abnormal skeletal morphology
